Phenotype: decreased RNA level during cellular response to phosphate starvation
Species: Schizosaccharomyces pombe
Database: PomBase single-locus phenotype annotations
Description: A cell phenotype observed in the vegetative growth phase of the life cycle in which the amount of RNA measured in a cell during a cellular response to phosphate starvation is lower than normal. Total RNA or a specific RNA may be affected.
Identifier: FYPO:0004416
Synonyms: decreased RNA level during cellular response to phosphate depletion; decreased RNA level during cellular response to phosphate deprivation; decreased RNA level during cellular response to phosphate starvation during vegetative growth; decreased RNA level during phosphate starvation; decreased transcript level during cellular response to phosphate starvation; reduced RNA level during cellular response to phosphate starvation
Parent terms: is a decreased RNA level during vegetative growth; is a altered RNA level during cellular response to phosphate starvation

Genes whose perturbation gives this phenotype (8):
- ckb1 (CK2 family regulatory subunit Ckb1): ckb1delta (deletion, cell growth assay) PMID:36779416
- gpa2 (heterotrimeric G protein alpha-2 subunit Gpa2): gpa2delta (deletion, transcript expression level) PMID:21169418
- iec1 (Ino80 complex subunit Iec1): iec1delta (deletion, transcript expression level) PMID:19933844
- pho7 (transcription factor Pho1): pho7-Y335F (amino_acid_mutation, Not assayed or wild type, transcript expression level) PMID:31010807; pho7-R332A (amino_acid_mutation, Not assayed or wild type, transcript expression level) PMID:31010807; pho7delta (deletion, transcript expression level) PMID:23231582; 3 more
- pka1 (cAMP-dependent protein kinase catalytic subunit Pka1): pka1delta (deletion, transcript expression level) PMID:21169418
- rrp6 (exosome 3'-5' exoribonuclease subunit Rrp6): rrp6delta (deletion, quantitative PCR) PMID:26264592
- ryh1 (Rab family GTPase Ryh1): ryh1delta (deletion, transcript expression level) PMID:21169418
- spc2 (signal peptidase subunit Spc2): spc2delta (deletion, transcript expression level) PMID:21169418
